# hodgkin lymphoma cell

Organism: Homo sapiens
Source: Harmonizome dataset TISSUES Text-mining Tissue Protein Expression Evidence Scores
Set type: tissue
Association: protein-tissue associations from automated text-mining of biomedical literature
Measurement: association by text-mining

A disease of the lymph nodes named after the English physician Thomas Hodgkin. (BRENDA Tissue and Enzyme Source Ontology, BTO_0004974)

Genes (151):
DAPK2, HABP4, LRPPRC, PTPRK, LGALS9, CSNK1G3, SERPINB9, TNFSF8, IGHV3-30, PRAME, DDR1, ASXL1, STAT3, S1PR2, HDAC4, ENPP2, RPTOR, MIR146A, TRAF1, SH2D1A, IRF4, S1PR1, BMI1, TRAF5, LGALS1,
STAT6, TRAF3, XIAP, XBP1, RICTOR, CADM1, IL13, RELB, PDE5A, NBPF10, EIF4EBP1, CYB5B, RELA, GNG7, GZMB, PDLIM7, LY75, FUT4, PAX5, HYLS1, SOCS3, IL9, MAP3K14, TNXA, TNXB,
TNFSF13B, MBTPS1, SIRT1, BCL2L1, IL9R, RPS6KB1, CCL5, CD40LG, BIRC5, BIRC3, CD99, ZHX2, RAD21, CD40, NFKBIA, MNX1, CYP26B1, SMYD3, KDM5C, IL18R1, CD2, ICAM1, CYLD, TNFRSF8, CDKN1A,
TRAF4, CD79B, SSX1, MORC4, AXIN1, VPREB1, SEPTIN9, RIT1, LTA4H, PRDM1, REL, ABCC1, PAX2, JUNB, CSF1R, TNFAIP3, GPR15, CD19, CD274, IL18, FOXP1, MIR17, TNFRSF1A, IGHV5-51, FES,
PDCD1, IL7R, CYBB, CXCL16, CCL17, PRSS1, APPL1, FSCN3, TP53, TMPRSS15, FSCN2, EBF1, DLEC1, ALLC, MIR21, STAT1, RGMA, LTA, CD58, MGMT, CASP3, CASP7, CIITA, NGFR, TNF,
HOXB9, TNFSF10, CYSLTR1, TRIB3, E2F3, ANXA5, HDAC6, ACP3, MRC1, IFNG, GLI3, SELPLG, CBL, CD4, GLI2, PTPN1, CTLA4, IL3, LYN, TRAF6, CD70, TNFSF9, JUN, CLU, FSCN1,
ANG
